Organism: Drosophila melanogaster
Source: FlyBase gene groups

Members (3):
- gammaSnap2 (gamma Soluble NSF attachment protein 2)
- gammaSnap1 (gamma Soluble NSF attachment protein 1)
- alphaSnap (alpha Soluble NSF attachment protein)

Gene group: Soluble n-ethylmaleimide-sensitive factor-attachment proteins (SNAP)
Identifier: FBgg0000084
